microRNA set: Slc25a4
Species: Mus musculus
Database: miEAA, miRTarBase mature

microRNAs (1):
mmu-let-7b-5p
